Organism: Rattus norvegicus
Source: Alliance of Genome Resources disease annotations
Evidence codes: IEA electronic annotation

Associated genes (1):
- Dnaaf1 (dynein, axonemal, assembly factor 1): implicated via orthology, IEA based on dnaaf1 (Dre)

Disease: testicular germ cell cancer
A testicular cancer that has material basis in germ cells.
Identifier: DOID:5557
Synonyms: germ cell tumor of testis; malignant testicular germ cell neoplasm
Parent terms: is a germ cell cancer; is a testicular cancer
